Organism: Mus musculus (genes given as human orthologs)
Source: Harmonizome dataset Allen Brain Atlas Adult Mouse Brain Tissue Gene Expression Profiles
Set type: tissue
Association: gene-tissue associations by differential expression of gene across tissues
Measurement: gene expression by in situ hybridization

High expression (467):
IGSF6, PTPRU, KCTD2, ST3GAL1, FAM13C, COBLL1, TMEM255B, DPPA2, MDP1, NLRP6, DDX3Y, NKAP, ZFP64, RGS18, TRPV6, EXOC3L1, PCDHB12, DSC3, CDRT4, ACOT1, PCDHA13, CADM1, RTF2, NUDCD3, PXMP2,
STAG1, ABCA8, CPS1, ZNF593, FBH1, PRSS16, PRKRIP1, TERF2, SSTR3, SFRP5, IRX6, AP3B2, RPH3AL, IL1RAPL2, SAMD7, SLC25A44, CDH20, GRP, NUP62, KHDRBS3, PPP1R3B, RXFP1, CARS1, PRLHR, STK38,
PRG2, ILF2, ARL11, TENT4A, XPOT, UBE2I, ROGDI, NXPH3, SSMEM1, YKT6, RETREG3, ENOPH1, ARHGEF7, DNM1L, BRD9, PXDN, KIF23, RSPO2, GNPDA1, TCEAL5, IPO11, UBXN2B, MRPL57, MRPL37, KHDRBS2,
LOC102723545, LRRC56, ZBTB16, SLC26A4, COX4I2, NRP1, FLJ22184, EPHA5, RHBDD3, DOK5, ABCA6, CD8A, RIPPLY2, LHX2, ANKRD17, NPL, CDC25B, ZNF560, ATP10B, ZNF317, ESPNL, ZNF112, SYNJ1, ANXA7, RBM26,
NSD1, KLF5, PINX1, LPCAT3, HCAR1, DPCD, NEK8, UNCX, MTMR7, PAIP1, MUCL3, PGGT1B, SIKE1, ZAR1, CTSG, COA5, CPE, TENM4, PLCH1, MRPL55, CD44, S100G, SLC8A1, RNF207, GXYLT2,
ZP2, ORC2, ADGRA2, KNSTRN, IPMK, GMNC, MAMSTR, ZC3H14, DGLUCY, LMBRD1, GOSR1, ABHD15, CEMIP, SPATA19, GAPDHS, CHRNA5, SINHCAF, TMEM44, SLC6A19, SLC35F1, OR6A2, NXNL1, ASH1L, KEL, DLGAP1,
C9orf43, ADCK1, ZNF729, CCL4, TRIB2, AFG3L2, PTH2R, ATP12A, DDX25, SYNGR1, MAP3K21, NCALD, EDAR, TIPE3, NDEL1, SLC10A7, TMEM200A, GAL3ST3, TASOR, GMPR2, FMC1, TLE4, PDE4A, GPR161, ONECUT2,
PPP4R3B, SNRNP27, RLF, MYADM, OS9, DOK3, MDFIC, CXCR4, ZNF706, SGCD, MACROD2, MZB1, SERPINI1, EXOSC6, GALNT18, SLC30A7, KLK7, CIP2A, PARD6A, POU5F1, IREB2, RSL24D1, CEP55, CRX, DSG2,
ACTR1B, HOXB3, PARM1, WDSUB1, NOTUM, FERD3L, NEK7, TGIF2LX, NECAB1, ORC6, ADGRA3, MCM7, DCHS1, LUC7L3, CYTL1, ACKR5, NAA20, TPK1, YBX3, GEMIN8, TNNT3, PABPN1L, SOBP, GTF2E1, LARS1,
ZC3H7B, HSD17B6, TEX13A, TMEM160, SRSF7, SUMO3, TRPC4AP, RAI14, ENTPD8, CASTOR2, SPTBN4, GCM2, POLA2, RAB28, SPG11, MINDY2, PLA2G15, BCHE, TCF4, AMMECR1L, CCDC63, TMEM100, ENGASE, IFT38, RDH10,
HS6ST3, GINS3, HTR1A, SEC14L3, GPD2, ATRIP, MRPL50, SATB1, ADGRG2, CPA6, FBF1, KLHL12, ATP10A, CUL9, MSH4, DKC1, EIF3G, RPL19, OSBPL11, MEI1, CLDN14, MDGA2, GRM2, GLIS3, CEACAM1,
FEM1A, CNOT7, SPATC1, SELENOO, TNPO3, USP10, METRNL, THRA, RPL22, RNF185, CHRD, CASP7, MAPK8, LAMC1, SCNN1A, PKDREJ, UBIAD1, ARHGEF18, NFYB, DIO3, TEX10, PTCRA, EXTL1, PPIC, FETUB,
IL12A, XTBD1, TMEM138, TAF9, LMBRD2, HDAC5, FAM241B, WFS1, ANKRD33B, HEBP1, EFCAB6, AP1M2, OXGR1, CNTD1, CFAP53, EIF2B4, CD200R1L, ZBTB38, PTPRK, GALNT14, MPST, CREB3, LAMB3, LYRM9, SLC25A21,
VKORC1L1, ABHD14B, ZNF236, RPUSD1, OAF, TUT7, PGM2, VMO1, POLI, IQGAP3, SKAP2, CPT1C, LTN1, HERPUD2, CYP8B1, UTS2R, ALOX12B, DHTKD1, PLEKHN1, HORMAD1, LYST, KIAA1217, COL5A1, ZFP92, MSR1,
SLMAP, CRNKL1, TRPS1, EIF4E3, VIPAS39, RARG, ASXL1, LRRD1, SLC36A3, TSSC4, C1orf116, NEUROD6, PSD3, NTNG2, OXR1, IGDCC3, FIZ1, ZBTB43, RXRG, EXOC3L4, KPNA3, CNEP1R1, ARSB, PRPF38A, TMEFF1,
FNDC3A, NUB1, RXRB, TRAPPC3L, HNRNPC, MEGF8, PCTP, TMC3, ASAP1, NOAZFP, DCC, C6orf141, ZWINT, RUBCN, CKAP2, PODNL1, TP53I11, RIMBP2, FGFR1OP2, ZKSCAN8, DLG1, ACIN1, MED24, NSG2, UNC13B,
PBX2, BIK, SHPK, SLC27A2, SORBS1, CHLSN, IFT22, SPNS2, MED12, ANKLE2, NOTCH1, MARCHF6, TLE1, CST6, MIOS, BCL2L2, CNNM3, SLC39A8, GSG1L, TAFA2, POLR3C, RITA1, IP6K1, JPH4, TMEM263,
ABCB7, FSTL3, MMP16, PCDHA1, SLC30A2, RNF167, CCDC148, LAX1, MYO5A, PRRG1, ANKRD65, PRPH, ANKRD27, BLK, VAMP4, DUSP23, WFDC8, VPS29, SH3GL2, SLC2A10, PRR3, TLX1, MPV17, UBE2Q1, PYGM,
SLC26A1, CTPS2, NKAIN2, ANKRD12, NACC1, NT5C1B, PPP1R17, CR2, CNTNAP4, CBLN3, KLHL11, GUK1, GPR162, SPACA1, LOXL2, FYB2, CLEC4F

Low expression (544):
LRP2BP, PPM1N, H1-3, TIFA, SLC25A34, HGS, ZPBP, KLHDC8B, MESD, RAD51B, TXNDC8, CFAP161, BMX, GPR183, HEPACAM2, VCPKMT, ITGAV, STK31, FAM151B, MGST2, PLAAT1, SCN10A, UBE2O, FRS3, MMEL1,
PDCD1, RSPO1, CD14, NRIP2, PKN2, UBE2V1, TSSK4, MUSK, NANOS1, OR2B11, STAG2, GTF3A, ZNF558, HARS2, TMEM250, PPY, TAFA4, LIPT2, EFHC2, PTGDR2, NOXRED1, C11orf65, C14orf119, JAK3, DAZAP2,
MAB21L2, MYOM3, SFTPC, CTNNAL1, C1orf174, MTOR, CER1, OASL, TAS2R16, USP27X, METTL15, TRIM26, UPK3B, ENPP4, LIN54, ZBTB7B, TRNT1, CPSF2, CDKL4, PHEX, ZSWIM5, PM20D2, ANKFN1, ZCCHC17, CCL11,
MEIOB, PPP2R2C, NFATC2, TBC1D10C, SPAG7, ADHFE1, USP6NL, TLCD2, SOX15, RGCC, RAD50, TBX2, SCAPER, MYH10, NFATC1, PRKCH, OR10C1, PLIN5, CLDN12, SPEM1, CTSW, TMEM196, ITPKB, NHLRC2, TMEM67,
TEDC1, SLC30A10, SURF4, KRT36, TCHP, SHLD2, TLL2, IFNGR1, LMOD2, PRDX5, NOG, PLB1, SENP5, DNAI7, CUZD1, GIP, PLBD2, ZBTB12, YTHDC1, MRPL1, C2CD4C, DCLRE1B, DERL3, NLRP9, CAT,
PGGHG, FGGY, SLC25A25, TATDN3, UTS2, PPP1R3F, CAPN5, INPP5B, RCC2, ANO10, ZNF205, KCNRG, SPTSSA, PIERCE1, FBXO5, PRDX4, CYTH2, TAAR6, TMEM26, BPGM, TYK2, CCDC47, RPS6KB2, TTPA, TPGS1,
VWA5A, ACACB, S1PR2, PPP4R1, BPNT2, CHORDC1, PGPEP1L, FZD1, PLIN3, OR2AG1, SLC38A5, CACNA1C, MRPL19, ERI1, MAPK15, UGT1A4, LOC100132146, PYROXD2, TRIM72, DNM2, GOLPH3L, CDR2, TJP3, FCGR2A, ARRDC5,
CFAP126, DHRS13, SUFU, KCTD20, CDKN3, PRSS42P, PDCD2L, TM2D2, KPNA7, VWDE, FAM209B, BOLL, DYDC2, ARL6IP6, FGF4, OTOP3, GLYAT, TEX46, RIT1, HADHA, CEBPG, BCL2L13, EN1, SPATC1L, CDIN1,
LRRC8C, CENPP, GLB1L, WIPI2, FST, GZMA, NUP93, C17orf67, CDCA8, POSTN, ITGAX, BOK, NODAL, PIK3R4, GTF2IRD1, RUSF1, SLC7A10, SULT2B1, COX19, ITGA9, STK40, NALCN, RAG2, OSTM1, VAMP5,
GABRQ, TBK1, RHOC, RASSF4, RLBP1, PUF60, MCPH1, PRDM4, PARN, GHDC, PENK, TIMM23, OR6F1, ZNF444, DCST1, BCL2L1, SHROOM4, ASB9, SSBP1, ERP27, CCDC185, RASIP1, PLD5, TMC4, ATP11C,
ART3, SMTNL2, RTN4IP1, ZNF839, RAB13, RRAD, SCG2, MYO18A, TRIP11, SCNM1, ZNF14, RIC8B, LONP2, LANCL3, GNG7, AP1AR, EMC8, TASL, B4GALNT2, LRRC20, CCDC191, PAQR5, SLC24A5, KLHL32, VSIG10L,
TSEN15, TDRD1, RIIAD1, MARCHF8, QNG1, GPX2, MKNK1, DRAXIN, DFFA, ADAM11, PTTG1IP, EIF4G1, IDO2, VWA8, ZDHHC12, FTMT, SLC23A2, CST8, PPP1R27, PPP2R5D, PIGV, HPSE2, CYP2R1, RASSF8, ERLIN1,
EPAS1, OR7A17, LCN9, MRGPRX2, IL40, STAB2, BANK1, BEST1, OR10J5, C1orf210, DYNLT2B, TOP3A, TBC1D23, CRYGD, DRC7, MRPS11, ITGAM, OC90, SNCG, CACUL1, CHRNA3, ACY3, MPHOSPH10, ADAMTS3, RASSF9,
BBC3, KBTBD11, SLC45A4, PMEL, NPEPL1, ADAMTSL4, NTAQ1, IMPDH1, KLK6, TREX1, SLC5A9, C6orf118, CYTH4, FKBP9, FANCD2OS, SLFN5, PROCR, PHACTR3, CCDC120, CA8, LINGO4, TPPP2, IRAK3, CRYGN, PAPPA2,
TAPBP, KCNH2, CHST7, MAPK1IP1L, FBXW2, ISL1, ST18, PCYOX1L, IGF2R, SBK3, LBX1, MRPS7, CHODL, PPP4C, ALOX5, COPG2, DNAI2, TIGD4, SCRN2, GPR75, NEURL3, SNX4, PSMG2, ZSCAN5B, AATF,
UFSP1, SHC1, PBDC1, TMEM209, NEIL1, NAA80, TJP1, SLC38A10, PTPN14, THUMPD2, ANKRD23, SARDH, TSR2, PELP1, PDPN, YIPF6, OR13G1, BCAR1, ERICH1, TSLIG1, PDE7A, CFAP54, GMNN, TMCO1, ZNF688,
FPGS, BAIAP2L2, FBXO24, NALF1, MIER3, WDFY4, SNUPN, TLK2, PDE6H, STRA13, DTWD2, CCDC116, NOS2, TNFRSF13C, EVA1A, DRD2, AJUBA, KNOP1, DCX, RIOX1, NANOS3, C16orf54, OR6S1, FAM162B, GP2,
PADI2, SRP72, MOK, PPT1, CCDC38, CLEC4D, ZC3H11D, VARS1, POLR3D, ACADSB, CACNA2D4, TSN, PLOD1, ZP3, ZNF726, PRPSAP2, MOSMO, CLN6, KCND1, IL12RB1, C6orf163, C14orf39, C20orf141, MAPKBP1, GBGT1,
GNL3L, ZZZ3, MSRB3, BMF, CYLD, TGIF2, SSC5D, PSMA6, HERPUD1, DNMBP, CFAP95, RASL12, GPATCH11, OSTC, LOC100129924, ZNF502, SREBF1, TMX3, CCR6, RDH16, ARHGAP36, FBXL13, FAM81B, BBS5, MSS51,
SHOX2, CMPK2, PRKCA, RIN2, TCAF2, ZBTB7C, PARP12, TMEM87B, PLEKHS1, SRSF1, RAB11A, PLEKHH2, SMARCC2, RAB37, CIB1, PPFIA1, GSTCD, GPAT3, TMBIM1, FMO2, DGUOK, ZC2HC1B, SAT1, AK9, RNF216,
CREG2, CAVIN3, MARK4, MBIP, CLMP, SCRT2, LCMT2, ZNF462, CDV3, NOP10, MKRN3, FHIP2A, NOX1, ZFP30, DGAT1, SKIDA1, LSS, CHAF1A, TCF7L1, TMF1, CSDC2, CAVIN4, SPATA20, NTRK1, PIK3CG,
LRRC3C, ADAD2, FAM78B, GTPBP10, KIF2C, RTL8B, ODR4, ECH1, ZNF750, LYRM4, RDH14, FBXO48, PRPS1L1, CDC50B, PDYN, TMEM208, LRRC27, NIPBL, ZNF385A

Gene set: Parasubiculum, layer 3
